Organism: Candida albicans SC5314
Source: Gene Ontology annotations
Aspect: biological process
Evidence codes: IBA biological aspect of ancestor; IDA direct assay; IEA electronic annotation

Genes annotated directly (2):
- PFK2 (6-phosphofructokinase subunit beta): acts upstream of or within, IDA PMID:41038485; IEA | involved in, IBA
- PFK1 (6-phosphofructokinase subunit alpha): acts upstream of or within, IDA PMID:41038485; IEA | involved in, IBA

GO term: fructose 6-phosphate metabolic process
The chemical reactions and pathways involving fructose 6-phosphate, also known as F6P. The D-enantiomer is an important intermediate in glycolysis, gluconeogenesis, and fructose metabolism.
Identifier: GO:0006002
Synonyms: fructose 6-phosphate metabolism
Parent terms: is a organophosphate metabolic process; is a carbohydrate derivative metabolic process
